# PMC6258166 F6

Organism: Homo sapiens
Source: Enrichr library PFOCR Pathways 2023
Set type: genes read from a pathway figure of a published paper
Resource: https://pfocr.wikipathways.org/

Genes (42):
- CREB1 (cAMP responsive element binding protein 1)
- JUN (Jun proto-oncogene, AP-1 transcription factor subunit)
- ALG3 (ALG3 alpha-1,3- mannosyltransferase)
- GM2564
- MAPK1 (mitogen-activated protein kinase 1)
- FBXO24 (F-box protein 24)
- BMP3 (bone morphogenetic protein 3)
- ABCC6 (ATP binding cassette subfamily C member 6)
- IGF1 (insulin like growth factor 1)
- GM12407
- CCL19 (C-C motif chemokine ligand 19)
- MAPK3 (mitogen-activated protein kinase 3)
- CPB2 (carboxypeptidase B2)
- RUNX2 (RUNX family transcription factor 2)
- DENND2D (DENN domain containing 2D)
- VILL (villin like)
- FGF23 (fibroblast growth factor 23)
- RHBDD1 (rhomboid domain containing 1)
- TERT (telomerase reverse transcriptase)
- CRB1 (crumbs cell polarity complex component 1)
- CAPZB (capping actin protein of muscle Z-line subunit beta)
- KCTD11 (potassium channel tetramerization domain containing 11)
- OXCT2 (3-oxoacid CoA-transferase 2)
- EGFR (epidermal growth factor receptor)
- TRIM68 (tripartite motif containing 68)
- AGBL3 (AGBL carboxypeptidase 3)
- GM21104
- PICK1 (protein interacting with PRKCA 1)
- CNKSR3 (CNKSR family member 3)
- CP (ceruloplasmin)
- TXNDC2 (thioredoxin domain containing 2)
- KIF12 (kinesin family member 12)
- SPATA2L (spermatogenesis associated 2 like)
- BRAF (B-Raf proto-oncogene, serine/threonine kinase)
- MPG (N-methylpurine DNA glycosylase)
- ANKFN1 (ankyrin repeat and fibronectin type III domain containing 1)
- HTR1F (5-hydroxytryptamine receptor 1F)
- HTR1B (5-hydroxytryptamine receptor 1B)
- SP1 (Sp1 transcription factor)
- TFPI (tissue factor pathway inhibitor)
- CCL19-PS1
- SSC5D (scavenger receptor cysteine rich family member with 5 domains)

Study: PMC6258166
